PMC11462941-CAS-115-2947-s001.pdf-237-RARB_RARB
Homo sapiens, Harmonizome dataset Rummagene Transcription Factor Associations 2026

Study: PMC11462941
Set type: transcription factor
Association: gene-transcription factor associations from automated text-mining of biomedical literature
Measurement: association by text-mining

Genes (40):
- CCDC22 (CCC complex scaffolding subunit CCDC22)
- SARS1 (seryl-tRNA synthetase 1)
- ANKRD16 (ankyrin repeat domain 16)
- NIPAL3 (NIPA like domain containing 3)
- PMM2 (phosphomannomutase 2)
- PWWP2A (PWWP domain containing 2A)
- SEMA6B (semaphorin 6B)
- EPHA7 (EPH receptor A7)
- TBC1D3L (TBC1 domain family member 3L)
- AREL1 (apoptosis resistant E3 ubiquitin protein ligase 1)
- DENND3 (DENN domain containing 3)
- TRIM9 (tripartite motif containing 9)
- HNRNPF (heterogeneous nuclear ribonucleoprotein F)
- PPP1R14B (protein phosphatase 1 regulatory inhibitor subunit 14B)
- DYNLT3 (dynein light chain Tctex-type 3)
- PHETA1 (PH domain containing endocytic trafficking adaptor 1)
- PRDM6 (PR/SET domain 6)
- SNRNP48 (small nuclear ribonucleoprotein U11/U12 subunit 48)
- C9orf40 (chromosome 9 open reading frame 40)
- DYRK4 (dual specificity tyrosine phosphorylation regulated kinase 4)
- PHTF2 (putative homeodomain transcription factor 2)
- RADIL (Rap associating with DIL domain)
- ZNF101 (zinc finger protein 101)
- ITGAV (integrin subunit alpha V)
- TAF2 (TATA-box binding protein associated factor 2)
- AATF (apoptosis antagonizing transcription factor)
- ZMPSTE24 (zinc metallopeptidase STE24)
- MOSPD3 (motile sperm domain containing 3)
- ZNF319 (zinc finger protein 319)
- ARHGEF10 (Rho guanine nucleotide exchange factor 10)
- PPP1R35 (protein phosphatase 1 regulatory subunit 35)
- ALKBH1 (alkB homolog 1, histone H2A dioxygenase)
- NPC1L1 (NPC1 like intracellular cholesterol transporter 1)
- GPIHBP1 (glycosylphosphatidylinositol anchored high density lipoprotein binding protein 1)
- LYRM4 (LYR motif containing 4)
- PGGT1B (protein geranylgeranyltransferase type I subunit beta)
- GPSM1 (G protein signaling modulator 1)
- ARMC12 (armadillo repeat containing 12)
- UQCRHL (ubiquinol-cytochrome c reductase hinge protein like)
- DIS3L (DIS3 like exosome 3'-5' exoribonuclease)
